# glucosamine-containing compound metabolic process

Organism: Homo sapiens
Source: Harmonizome dataset GO Biological Process Annotations 2023
Set type: biological process
Association: gene-biological process associations from curated gene annotations
Measurement: association by literature curation

The chemical reactions and pathways involving glucosamine-containing compounds (glucosamines). (Gene Ontology, GO_1901071)

Genes (15):
LARGE1, CHST4, CHST1, CHST5, CHST6, CHST7, PGM3, RENBP, OGA, EXTL2, MGAT3, NAGK, CHST2, CHIA, CHST3

Link: http://amigo.geneontology.org/amigo/term/GO_1901071
